Organism: Bos taurus
Source: Gene Ontology annotations
Aspect: molecular function
Evidence codes: IBA biological aspect of ancestor

Genes annotated directly (1):
- PRLH (prolactin releasing hormone): enables, IBA

GO term: prolactin-releasing peptide receptor binding
Binding to a prolactin-releasing peptide receptor.
Identifier: GO:0031861
Parent terms: is a neuropeptide receptor binding
